Organism: Homo sapiens
Source: GeneSigDB
Tissue: Stomach
Study organism: Human
Platform: Custom cDNA Array
Source paper: PMID 20579220, Table11

Genes (38):
ITGAV, SERPINB1, IDI1, CCND2, ARF4, TM4SF1, RDX, LAPTM4A, CCNC, IGFBP4, PNN, FN1, SLC1A3, CDC25B, USP1, ALB, RLBP1, CTTN, FOS, EMP1, UBA2, CARHSP1, CYP1B1, SLC31A2, ZHX3,
DUSP1, IGF2, ARHGDIB, PELO, NPY1R, MTOR, CD81, MRC1, CHD3, PTPRC, EIF3I, B3GNT1, TENT4B

Signature: Stomach_Xie10_41genes
Table 1. Upregulated genes in lymph node metastasis compared with primary gastric carcinoma *Note: M  metastatic gastric carcinoma  P  primary gastric carcinoma.
